slc22a18
Homo sapiens, Harmonizome dataset GeneRIF Biological Term Annotations

solute carrier family 22, member 18. This gene is one of several tumor-suppressing subtransferable fragments located in the imprinted gene domain of 11p15.5, an important tumor-suppressor gene region. Alterations in this region have been associated with the Beckwith-Wiedemann syndrome, Wilms tumor, rhabdomyosarcoma, adrenocortical carcinoma, and lung, ovarian, and breast cancer. This gene is imprinted, with preferential expression from the maternal allele. Mutations in this gene have been found in Wilms' tumor and lung cancer. This protein may act as a transporter of organic cations, and have a role in the transport of chloroquine and quinidine-related compounds in kidney. Two alternatively spliced transcript variants encoding the same protein have been described. [provided by RefSeq, Oct 2010] (NCBI Entrez Gene Database, 5002)

Set type: biological term
Association: gene-biological term associations from literature-supported statements describing functions of genes
Measurement: association by literature curation

Genes (2):
- SLC67A1 (solute carrier family 67 member 1)
- SP1 (Sp1 transcription factor)
